# pharynx (part 1 of 2)

Organism: Caenorhabditis elegans
Source: WormBase anatomy annotations
Further genes annotated only to more specific terms: 5664

the feeding organ, a neuro-muscular pump in the head of the animal, used to ingest food, bacteria suspended in liquid, filter them out, grind them up and transport posteriorly into the instestine.

Genes expressed here (654):
- apm-1: WBPaper00006525; WBPaper00037733
- mtl-1: WBPaper00040808; WBPaper00041915; WBPaper00046211 | partial, WBPaper00001688
- pha-2: partial, WBPaper00024328
- vhp-1: WBPaper00024218
- unc-52: WBPaper00006525 | enriched, WBPaper00024505; WBPaper00029359
- dpy-18 (Prolyl 4-hydroxylase subunit alpha-1): WBPaper00004203
- mir-4813: WBPaper00053778
- calu-2 (EF-hand domain-containing protein): WBPaper00031532
- acs-19: WBPaper00048645
- frm-1: WBPaper00038274
- eor-1: WBPaper00037946
- mig-15: partial, WBPaper00005218
- aak-2: WBPaper00006525; WBPaper00031692; WBPaper00041788; 2 more
- hsp-16.48: WBPaper00001497
- gpb-1: WBPaper00002525
- crim-1: WBPaper00006525; WBPaper00031016 | enriched, WBPaper00029359
- ima-3: WBPaper00057211 | enriched, WBPaper00029359
- nhr-154: WBPaper00036257
- num-1: WBPaper00031894
- nhr-178: WBPaper00029055; WBPaper00036254
- nspg-4: WBPaper00005056 | enriched, WBPaper00024505
- akt-1: WBPaper00059121
- myo-5: WBPaper00006525 | enriched, WBPaper00024505; WBPaper00029359
- nhr-86: WBPaper00036254
- nud-2: WBPaper00028525
- sma-1: WBPaper00003094; WBPaper00025184; WBPaper00027076
- eppl-1: WBPaper00053550 | enriched, WBPaper00024505
- glb-5: enriched, WBPaper00050990 | partial, WBPaper00032254; WBPaper00032998
- spon-1: WBPaper00032007
- eff-1: partial, WBPaper00005122
- pbs-6: WBPaper00027104
- nspb-12: WBPaper00064648 | enriched, WBPaper00024505
- acbp-5: WBPaper00038378
- uig-1: WBPaper00006525; WBPaper00056704
- attf-4: WBPaper00041419; WBPaper00042262
- nck-1: WBPaper00038275 | enriched, WBPaper00029359
- cct-4: WBPaper00006525; WBPaper00064889
- die-1: WBPaper00004781 | enriched, WBPaper00024505
- fshr-1: WBPaper00029084
- hid-1: WBPaper00037804; WBPaper00038420 | enriched, WBPaper00024505
- asp-6: WBPaper00028758
- gob-1: WBPaper00026837
- eif-1: WBPaper00006525; WBPaper00037125
- sma-10: WBPaper00006525; WBPaper00040470; WBPaper00041915
- pdhk-2: WBPaper00026667; WBPaper00041342
- nhr-17 (Nuclear Hormone Receptor family): WBPaper00006525; WBPaper00027076
- kin-19: WBPaper00006525; WBPaper00037047 | enriched, WBPaper00029359
- zip-2 (Transcription factor zip-2): WBPaper00041034
- pals-22: WBPaper00064532
- cysl-2: WBPaper00059566
- R148.3: WBPaper00051364
- rme-6 (Receptor-mediated endocytosis protein 6): WBPaper00025193
- cam-1: WBPaper00053617 | partial, WBPaper00003653
- T22C1.6: WBPaper00006525; WBPaper00038444 | enriched, WBPaper00029359
- ppm-2: WBPaper00045251
- C27D8.4: WBPaper00029055 | enriched, WBPaper00029359
- usp-46: WBPaper00038120
- txdc-9: WBPaper00006525; WBPaper00006406
- ccch-1 (C3H1-type domain-containing protein): WBPaper00006525; WBPaper00038444 | enriched, WBPaper00029359
- nlp-13: WBPaper00003915
- acs-22: WBPaper00035868
- cubn-1: WBPaper00006525 | enriched, WBPaper00024505; WBPaper00029359
- snx-3: WBPaper00040324
- phb-1: WBPaper00035277
- sti-1: WBPaper00006525; WBPaper00034672
- abts-1: WBPaper00025075
- lit-1: WBPaper00024491
- sdn-1: WBPaper00026825; WBPaper00027618
- inx-3 (Innexin-3): WBPaper00005286; WBPaper00005835 | enriched, WBPaper00024505
- abf-1: WBPaper00005130
- abl-1: WBPaper00024301
- gmeb-2: WBPaper00005281 | enriched, WBPaper00024505; WBPaper00046338
- glt-5: WBPaper00030901
- cbp-1: WBPaper00006525; WBPaper00057208
- picd-1: WBPaper00064284
- hmr-1: WBPaper00055566
- eat-20: WBPaper00003907; WBPaper00005056 | enriched, WBPaper00024505
- faah-1: WBPaper00038417; WBPaper00041646
- ptl-1: WBPaper00006525; WBPaper00038444 | enriched, WBPaper00024505
- nsf-1: WBPaper00027676
- nape-2: WBPaper00046049
- cgt-3: WBPaper00006525; WBPaper00028914
- fkh-7: WBPaper00005730; WBPaper00042262
- tdp-1: WBPaper00040603
- nhr-239: uncertain, WBPaper00041200
- nhr-28: WBPaper00003754; WBPaper00029055
- cogc-3: WBPaper00026979
- rtfo-1: WBPaper00006525; WBPaper00038444 | enriched, WBPaper00029359
- lea-1: WBPaper00062379
- cdd-1: WBPaper00005385
- ced-10: WBPaper00005004
- pdk-1: WBPaper00003568; WBPaper00049199
- rsbp-1 (Abi_C domain-containing protein): WBPaper00041132
- dlg-1: WBPaper00004510
- skr-12: WBPaper00053550
- agr-1: WBPaper00030960
- idpp-12: WBPaper00055676 | enriched, WBPaper00024505; WBPaper00029359
- mrp-5: WBPaper00005281; WBPaper00024561; WBPaper00045300 | enriched, WBPaper00029359
- F40F8.1: WBPaper00006525; WBPaper00035098
- ceh-38: WBPaper00003098; WBPaper00029055
- aha-1: WBPaper00041419; WBPaper00004762
- skp-1 (mammalian SKIP (Ski interacting protein) homolog): partial, WBPaper00005345
- M03D4.4 (C2H2-type domain-containing protein): enriched, WBPaper00024505; WBPaper00046338
- srg-31: uncertain, WBPaper00053510
- atn-1: WBPaper00006525; WBPaper00041419 | enriched, WBPaper00029359
- mbf-1: WBPaper00006525; WBPaper00041419
- lron-8 (LRRCT domain-containing protein): WBPaper00040470
- crp-1: WBPaper00025137
- str-247: partial, WBPaper00053510
- Y41C4A.11: WBPaper00044857 | enriched, WBPaper00050990
- jun-1: WBPaper00029055; WBPaper00042262
- rund-1: WBPaper00006525; WBPaper00045066 | enriched, WBPaper00029359
- ketn-1 (Kettin homolog): WBPaper00006525 | enriched, WBPaper00024505; WBPaper00029359
- ceh-2: WBPaper00005973; WBPaper00029055
- clip-1: WBPaper00039866
- glp-1: uncertain, WBPaper00002070
- rict-1: WBPaper00032936
- myo-1: WBPaper00001014
- din-1 (Daf-12-interacting protein 1): WBPaper00005281; WBPaper00024451
- nfi-1: WBPaper00026912
- nog-1: WBPaper00044873
- daf-16 (Forkhead box protein O): WBPaper00005025; WBPaper00029055
- lat-1: WBPaper00035406
- lgg-2: WBPaper00036347
- eif-3.D (Eukaryotic translation initiation factor 3 subunit D): WBPaper00002318
- tsp-15: WBPaper00024872
- R07B1.9: WBPaper00024505 | enriched, WBPaper00024505
- daf-41: WBPaper00006525; WBPaper00038444; WBPaper00046600
- inx-10: WBPaper00005286
- sms-5: WBPaper00057293
- nhr-84: WBPaper00003754
- adm-4: WBPaper00006525; WBPaper00062614
- xrep-4: WBPaper00050963
- sma-9: WBPaper00006346
- shn-1 (Protein shank): WBPaper00006456
- ptrn-1 (Patronin (microtubule-binding protein) homolog): WBPaper00048540
- seu-1: WBPaper00030970
- crt-1: WBPaper00004858; WBPaper00004880
- ftn-2: WBPaper00006525; WBPaper00024456
- cap-1: WBPaper00006525; WBPaper00065093 | enriched, WBPaper00029359
- lap-1: WBPaper00004658
- tbx-2 (T-box protein 2): WBPaper00006381; WBPaper00046655 | enriched, WBPaper00024505
- inx-6: WBPaper00005286; WBPaper00005996 | enriched, WBPaper00024505; WBPaper00050990
- zyx-1: WBPaper00006525; WBPaper00066009
- ncr-1: WBPaper00024550
- mir-84: WBPaper00032329; WBPaper00028747
- unc-78: WBPaper00006525; WBPaper00006108; WBPaper00027147; 1 more | enriched, WBPaper00029359
- rfip-1: WBPaper00048760
- fln-1: uncertain, WBPaper00037051
- mig-6: WBPaper00033006
- pgp-3: WBPaper00002180
- twk-3: WBPaper00004644
- fahd-1 (Oxaloacetate tautomerase fahd-1, mitochondrial): WBPaper00048422
- vps-52: WBPaper00006525; WBPaper00038455; WBPaper00049619 | enriched, WBPaper00024505; WBPaper00029359
- lin-11: WBPaper00029055 | enriched, WBPaper00029359
- R07E5.7: WBPaper00006525; WBPaper00038444 | enriched, WBPaper00029359
- mrp-1 (ABC-type glutathione-S-conjugate transporter): WBPaper00026626 | partial, WBPaper00002619
- mab-31: WBPaper00036735
- pat-12: WBPaper00037850 | enriched, WBPaper00024505; WBPaper00029359
- pgam-5: WBPaper00042117
- mlck-1: WBPaper00054992
- lep-5: WBPaper00056551
- nape-1: WBPaper00046049
- ubr-1: WBPaper00054184
- gnrr-1: partial, WBPaper00034649
- rabx-5: WBPaper00060348
- R13H4.5: partial, WBPaper00005281
- phb-2: WBPaper00006525; WBPaper00035277
- pes-1: WBPaper00037946
- chd-3 (Chromodomain-helicase-DNA-binding protein 3 homolog): WBPaper00037765
- hpo-9: WBPaper00006525; WBPaper00062627
- mig-14: WBPaper00045530
- alr-1: enriched, WBPaper00029359 | partial, WBPaper00037946
- ifc-2: WBPaper00005492; WBPaper00056896 | enriched, WBPaper00029359
- unc-83: partial, WBPaper00005053
- gpn-1: WBPaper00006525; WBPaper00027618
- ttr-33: WBPaper00053620
- ifc-1: WBPaper00024590
- rpm-1: WBPaper00006525; WBPaper00004147 | enriched, WBPaper00029359
- inx-2: WBPaper00005286 | enriched, WBPaper00024505
- egl-3: WBPaper00001978
- W03F8.6: WBPaper00005281 | enriched, WBPaper00024505
- dnpp-1: WBPaper00042055
- sdpn-1: WBPaper00005281; WBPaper00050114
- memo-1: WBPaper00050656
- shc-1: WBPaper00006525; WBPaper00032209; WBPaper00032241 | enriched, WBPaper00029359
- pept-3: WBPaper00003971
- vps-33.2: WBPaper00050040
- nhr-25: partial, WBPaper00004124
- Y56A3A.16: WBPaper00059161
- vrk-1: WBPaper00028914
- trap-2: WBPaper00006525; WBPaper00048645
- emb-9: WBPaper00002813; WBPaper00056581
- Y73F4A.2: WBPaper00006525 | enriched, WBPaper00024505; WBPaper00029359
- gpd-3: WBPaper00048645
- dve-1: WBPaper00006525; WBPaper00041419; WBPaper00029055
- ptp-2 (Tyrosine-protein phosphatase non-receptor type ptp-2): WBPaper00028914
- let-721: WBPaper00006525; WBPaper00035219
- egl-44: WBPaper00042262; WBPaper00055360
- myo-2: WBPaper00001014; WBPaper00002011; WBPaper00005056; 1 more
- aip-1: WBPaper00049177
- misc-1: WBPaper00038273
- nhr-208: WBPaper00036257
- ubxn-6: WBPaper00029386
- vps-22: WBPaper00060118
- pgp-1: WBPaper00002180
- sup-37: WBPaper00041001
- hsp-16.1: WBPaper00001497
- sup-36: WBPaper00044385
- eel-1: WBPaper00026667; WBPaper00051148
- ugt-29 (glucuronosyltransferase): WBPaper00049730
- mlk-1: WBPaper00032209
- plst-1: WBPaper00051087
- mel-11: WBPaper00006149
- sel-10: WBPaper00030844
- dli-1: WBPaper00039784
- unc-116: WBPaper00006525 | partial, WBPaper00024617
- sel-11 (E3 ubiquitin-protein ligase hrd-1): WBPaper00065116
- lron-2: WBPaper00040470 | enriched, WBPaper00024505
- rpn-7: WBPaper00006525; WBPaper00049177
- unc-87: WBPaper00046489
- hir-1: WBPaper00055344
- mce-1: WBPaper00025019 | enriched, WBPaper00029359
- feh-1: WBPaper00005169
- hlh-11: WBPaper00035331
- gpa-12: WBPaper00003465; WBPaper00006266
- dlk-1 (Mitogen-activated protein kinase kinase kinase dlk-1): WBPaper00024955
- mnk-1: WBPaper00046636
- tba-2 (Tubulin alpha-2 chain): WBPaper00050344
- ceh-22 (Homeobox domain-containing protein;Homeobox protein ceh-22): WBPaper00002011; WBPaper00041419; WBPaper00005056; 2 more | enriched, WBPaper00024505
- C29F7.2: WBPaper00037704
- cua-1 (P-type Cu(+) transporter): WBPaper00050460
- skr-3: WBPaper00005128
- vps-33.1: WBPaper00050040
- dex-1: WBPaper00055692
- icl-1: WBPaper00049478
- lmp-1 (LAMP family protein lmp-1): WBPaper00050406
- gstk-2: WBPaper00035091
- sir-2.3: WBPaper00042106
- R05G6.10: WBPaper00044287
- bir-1: partial, WBPaper00005345
- div-1: WBPaper00006525; WBPaper00054520
- gfat-1 (glutamine--fructose-6-phosphate transaminase (isomerizing)): WBPaper00006525; WBPaper00045007 | enriched, WBPaper00029359
- sma-5: WBPaper00025246
- ncam-1: WBPaper00033047; WBPaper00059984
- hsp-25 (SHSP domain-containing protein): WBPaper00003970
- nasp-1: WBPaper00044013
- mlc-2: WBPaper00003259
- nhr-56 (NR LBD domain-containing protein;Nuclear Hormone Receptor family): WBPaper00006525; WBPaper00029055
- uba-1: WBPaper00027076; WBPaper00038444
- enpl-1: WBPaper00006525; WBPaper00005056 | enriched, WBPaper00024505; WBPaper00029359
- sdha-1: WBPaper00006525; WBPaper00059520 | enriched, WBPaper00029359
- pals-25: WBPaper00064532
- tmem-135 (Transmembrane protein 135 homolog): WBPaper00037872
- pptr-1: WBPaper00006525; WBPaper00032946 | enriched, WBPaper00029359
- fkb-6: WBPaper00006525; WBPaper00030836
- png-1: WBPaper00035880
- tbc-3: WBPaper00031898
- W08E12.5: enriched, WBPaper00024505; WBPaper00050990
- apx-1: WBPaper00034675
- wts-1: WBPaper00006525; WBPaper00034726; WBPaper00035180
- glb-10: WBPaper00026667; WBPaper00038444
- glb-11: partial, WBPaper00032254
- mek-1: WBPaper00032209
- rnst-2 (Ribonuclease T2 protein rnst-2): WBPaper00055004
- nduf-7: WBPaper00006525; WBPaper00046863
- fipr-4: WBPaper00064648
- exp-2: enriched, WBPaper00024505; WBPaper00029359
- ina-1 (Integrin alpha ina-1): WBPaper00002850
- gcc-1: WBPaper00006525; WBPaper00030963
- acs-4: WBPaper00046981
- sid-3: WBPaper00041467
- tsp-21: WBPaper00046810
- nhr-76: WBPaper00003754
- sur-5: partial, WBPaper00003142
- drag-1: WBPaper00006525; WBPaper00036372
- uev-1: WBPaper00037956
- rsd-3: WBPaper00049720
- lgg-1: WBPaper00006525; WBPaper00006070; WBPaper00038444; 1 more
- idpc-1: WBPaper00064648
- elpc-3: WBPaper00034713
- gst-5: WBPaper00037704 | enriched, WBPaper00024505
- cnnm-3: WBPaper00050045 | enriched, WBPaper00029359
- cdc-25.2: WBPaper00006525; WBPaper00050501 | enriched, WBPaper00024505
- mct-1: WBPaper00041876
- nstp-4: WBPaper00006525; WBPaper00030855 | enriched, WBPaper00029359
- tap-1: WBPaper00006525; WBPaper00026667
- tni-4: WBPaper00025009
- max-2: WBPaper00028729
- akt-2: WBPaper00027758; WBPaper00059121
- adh-1: WBPaper00065237
- eef-1A.1: WBPaper00006525; WBPaper00048645
- mct-3: uncertain, WBPaper00005281
- mir-83 (ncRNA): WBPaper00053778
- daf-28: WBPaper00042184; WBPaper00050499
- klp-4: WBPaper00006525; WBPaper00041360
- eak-7: WBPaper00036472
- pgp-2: WBPaper00006525 | enriched, WBPaper00029359 | partial, WBPaper00024561
- alg-1: WBPaper00006525; WBPaper00034755; WBPaper00040911; 1 more
- ifb-1: WBPaper00006137
- ing-3: WBPaper00032356
- gtl-2 (LSDAT_euk domain-containing protein): WBPaper00038410
- mir-52: WBPaper00036127
- ets-4: WBPaper00006525 | enriched, WBPaper00024505 | partial, WBPaper00037624
- prmt-1: WBPaper00006525; WBPaper00038379; WBPaper00038444
- cacn-1: WBPaper00035978
- hgrs-1: WBPaper00026641
- mir-80: WBPaper00044166
- nhr-23: uncertain, WBPaper00003081
- pes-4: WBPaper00001752
- cyp-33E2 (CYtochrome P450 family): WBPaper00038127
- chn-1: WBPaper00006537
- daf-3: WBPaper00002915
- skn-1: WBPaper00037946
- eat-6: WBPaper00031996; WBPaper00036216
- dlc-5: WBPaper00039784
- cpz-1 (Cathepsin Z-1): WBPaper00004821; WBPaper00006379
- let-502: WBPaper00006525; WBPaper00006149
- unc-94: WBPaper00041277 | enriched, WBPaper00029359
- ant-1.2 (ADP/ATP translocase): WBPaper00031899
- chup-1: WBPaper00006525; WBPaper00040950
- pigv-1: WBPaper00046712
- epn-1: WBPaper00006525; WBPaper00043929 | enriched, WBPaper00029359
- lnkn-1: WBPaper00046064
- calu-1: WBPaper00006525; WBPaper00035135; WBPaper00038444 | enriched, WBPaper00029359
- fust-1: WBPaper00006525; WBPaper00049590
- mage-1: uncertain, WBPaper00005281
- glt-3: WBPaper00030901
- chs-2: WBPaper00026721 | enriched, WBPaper00050990
- cebp-1: WBPaper00029055; WBPaper00050514
- clc-1 (Claudin): WBPaper00005946
- nhr-153: WBPaper00036257
- pgp-14: WBPaper00006525; WBPaper00028961 | partial, WBPaper00024561
- pqn-75: WBPaper00005281 | partial, WBPaper00053071
- lin-4: WBPaper00032329; WBPaper00037676
- did-2 (Charged multivesicular body protein 1b): WBPaper00006525; WBPaper00026667
- hst-2: WBPaper00024916
- vab-2: WBPaper00003843 | enriched, WBPaper00024505
- rap-3: WBPaper00057139
- ifp-1: WBPaper00053796
- ten-1: WBPaper00006525; WBPaper00025239; WBPaper00032026
- rme-1: WBPaper00006525; WBPaper00004718
- gap-2: uncertain, WBPaper00003085
- slc-36.1: WBPaper00006525; WBPaper00056957
- abu-1: WBPaper00005432
- egrh-1 (Early growth response factor homolog 1): WBPaper00037082
- ges-1: WBPaper00004994
- otub-1: WBPaper00030839; WBPaper00038444
- pck-2 (Phosphoenolpyruvate carboxykinase): WBPaper00060127
- skr-1: WBPaper00050332
- cyn-8: WBPaper00003528
- daf-31: WBPaper00006525; WBPaper00045886
- set-18: WBPaper00038444
- cln-3.1: enriched, WBPaper00029359 | partial, WBPaper00027030
- D2096.6: WBPaper00005056; WBPaper00042274 | enriched, WBPaper00024505
- gpa-16: WBPaper00003465
- phf-5: WBPaper00005466
- mxl-3: WBPaper00042117
- sta-1: WBPaper00006525; WBPaper00027021; WBPaper00028315 | enriched, WBPaper00029359
- mau-8: WBPaper00027195
- unc-36: WBPaper00006525; WBPaper00045731
- strd-1: WBPaper00035545
- F56A8.3: WBPaper00046695
- nhr-79: uncertain, WBPaper00005281
- apm-3: WBPaper00026639
- ZK637.6: WBPaper00042131
- daf-7: WBPaper00050499
- srh-100: uncertain, WBPaper00053510
- T22E5.6: WBPaper00060491
- kri-1: WBPaper00027158
- mbk-2: WBPaper00005756
- tsp-14: WBPaper00059222; WBPaper00062426
- dhp-1: WBPaper00004552
- sur-7: WBPaper00006388
- phm-2: WBPaper00056538
- mtm-1: WBPaper00038317
- vab-10: WBPaper00040080
- cpl-1: WBPaper00006525; WBPaper00005099
- kin-36: WBPaper00041256; WBPaper00062670 | enriched, WBPaper00024505
- let-7: WBPaper00032329; WBPaper00005971; WBPaper00045911; 1 more
- itr-1: WBPaper00004568; WBPaper00003819
- lfe-2: WBPaper00003017
- sid-1: WBPaper00006046
- lam-1: WBPaper00027002 | enriched, WBPaper00024505
- ddr-1: WBPaper00041722
- cki-1: enriched, WBPaper00024505 | partial, WBPaper00006027
- M176.5: WBPaper00026629
- nep-1: WBPaper00026731
- cyn-4: WBPaper00024263
- plag-15: WBPaper00061595
- hsp-90: WBPaper00043909
- fln-2: WBPaper00039984
- sqst-1: WBPaper00054926; WBPaper00058970 | enriched, WBPaper00029359
- strm-1: WBPaper00034639
- got-1.2: WBPaper00006525; WBPaper00054184 | enriched, WBPaper00029359
- cyp-13A8: WBPaper00059895
- ost-1: WBPaper00001812 | enriched, WBPaper00029359 | partial, WBPaper00005281
- unc-108: WBPaper00006525 | partial, WBPaper00031470
- gst-4 (Glutathione S-transferase 4): WBPaper00006525; WBPaper00005888; WBPaper00041413 | enriched, WBPaper00024505
- cle-1: WBPaper00004615
- bus-4: partial, WBPaper00037686
- unc-115: WBPaper00003196
- ehbp-1: WBPaper00036404
- elc-1: WBPaper00048526
- csnk-1 (Casein kinase I gamma): WBPaper00065304
- nlp-8: WBPaper00003915
- fat-3: WBPaper00005757
- folt-1: WBPaper00006525; WBPaper00029344
- aat-1: WBPaper00006525; WBPaper00060013
- cfz-2: WBPaper00026706
- ubc-9 (SUMO-conjugating enzyme UBC9): WBPaper00045390
- trxr-1: WBPaper00037973; WBPaper00041336
- pcs-1: partial, WBPaper00036020
- cfi-1: enriched, WBPaper00024505; WBPaper00046338
- stl-1: WBPaper00044657
- enpp-1 (Ectonucleotide pyrophosphatase/phosphodiesterase C27A7.1;NUC domain-containing protein): WBPaper00062669
- gem-1: WBPaper00032439
- F53B3.3: WBPaper00005281 | enriched, WBPaper00024505
- alp-1: enriched, WBPaper00024505 | partial, WBPaper00032968
- kin-10 (Casein kinase II subunit beta): WBPaper00045273
- lep-2: WBPaper00049156
- icd-1: WBPaper00006037
- pxf-1: WBPaper00024891
- pan-1: WBPaper00040470; WBPaper00040830; WBPaper00042412
- aex-2: WBPaper00002319
- let-418: WBPaper00006525; WBPaper00041419 | enriched, WBPaper00029359
- sacm-1L: WBPaper00044381
- scav-3: WBPaper00006525; WBPaper00050406
- ubq-2: WBPaper00002284
- hsp-16.2: WBPaper00001497; WBPaper00006188; WBPaper00041915
- yop-1 (Receptor expression-enhancing protein): WBPaper00006525; WBPaper00038444 | enriched, WBPaper00029359
- vha-19: WBPaper00041266
- ccr-4: WBPaper00006525; WBPaper00027076
- gcs-1: WBPaper00006024
- pfn-2: WBPaper00041419; WBPaper00026958
- nex-1: WBPaper00002424; WBPaper00003602
- pha-4: WBPaper00041419; WBPaper00029337; WBPaper00035968; 1 more | enriched, WBPaper00024505; WBPaper00029359 | partial, WBPaper00002565
- mag-1: WBPaper00003933
- ulp-4: WBPaper00045692
- nipi-3: WBPaper00031666
- pezo-1: WBPaper00062168
- crld-1: WBPaper00055605
- adbp-1: WBPaper00032169
- elpc-1: WBPaper00034713
- kgb-1 (GLH-binding kinase 1): WBPaper00046151; WBPaper00055168; WBPaper00055423
- hlh-30: WBPaper00006525; WBPaper00045314
- gst-10: enriched, WBPaper00024505; WBPaper00029359
- apr-1: WBPaper00053617
- pitr-1: WBPaper00049853
- sma-3: WBPaper00005567; WBPaper00026644
- dlc-1: WBPaper00006525; WBPaper00039784
- aman-2: WBPaper00027768
- avr-15: WBPaper00005056
- vps-32.1: WBPaper00006525; WBPaper00033139
- ZC506.1: WBPaper00006525; WBPaper00062528 | enriched, WBPaper00029359
- elpc-2: WBPaper00056918
- F13B12.1 (IWS1-like protein): WBPaper00006525; WBPaper00038444 | enriched, WBPaper00029359
- zag-1: partial, WBPaper00006104
- mir-53: WBPaper00032329; WBPaper00036127
- utx-1: WBPaper00039978
- catp-8: WBPaper00061583
- tnc-2: WBPaper00027179 | enriched, WBPaper00024505
- fkh-9 (Forkhead transcription factor fkh-9): WBPaper00005730; WBPaper00042262
- sqv-4 (UDP-glucose 6-dehydrogenase): WBPaper00005541
- dct-1: WBPaper00046671
- spc-1: WBPaper00005321
- sod-3: WBPaper00027639; WBPaper00041915; WBPaper00048645 | enriched, WBPaper00029359
- crml-1: WBPaper00038444
- fox-1 (Sex determination protein fox-1): WBPaper00031074
- exoc-7: WBPaper00040841
- nhr-42: WBPaper00041419; WBPaper00029055
- bec-1: WBPaper00006525; WBPaper00006070 | enriched, WBPaper00029359
- vig-1: WBPaper00006525; WBPaper00032200 | enriched, WBPaper00029359
- sma-6: WBPaper00003400; WBPaper00041590 | enriched, WBPaper00029359
- let-522 (uncharacterized protein): WBPaper00005056 | enriched, WBPaper00024505
- ajm-1: WBPaper00045462 | enriched, WBPaper00024505
- cas-1: WBPaper00041203
- cep-1: partial, WBPaper00004919
- tbb-1: WBPaper00050344
- eaf-1: WBPaper00040146
- uggt-1: WBPaper00006525; WBPaper00060116 | enriched, WBPaper00029359
- lron-1: WBPaper00005056; WBPaper00040470 | enriched, WBPaper00024505
- arl-8: WBPaper00006525; WBPaper00036285
- mom-5: WBPaper00053617
- nlp-15: WBPaper00003915
- tbb-6: WBPaper00049830
- klc-2: partial, WBPaper00024617
- eat-5: WBPaper00002505; WBPaper00005286
- mir-236: WBPaper00053778
- mai-2: WBPaper00006525; WBPaper00052941
- cyk-3: WBPaper00004933
- pdhb-1: WBPaper00006525; WBPaper00038374 | enriched, WBPaper00029359
- glb-21: partial, WBPaper00032254
- mab-10: WBPaper00040121
- pat-4 (Integrin-linked protein kinase homolog pat-4): WBPaper00006525 | partial, WBPaper00005261
- ubl-5: WBPaper00027723
- srgp-1: WBPaper00006525; WBPaper00037766 | enriched, WBPaper00029359
- kin-9: WBPaper00064287
- haf-7: WBPaper00006525; WBPaper00024561 | enriched, WBPaper00029359
- old-1: partial, WBPaper00004896
- tat-3: WBPaper00031317; WBPaper00032240
- pgp-9: WBPaper00006525 | partial, WBPaper00024561
- lec-6: WBPaper00037859
- hmg-11: WBPaper00006525 | enriched, WBPaper00024505; WBPaper00029359
- let-19: WBPaper00006525; WBPaper00024228 | enriched, WBPaper00029359
- cnnm-1: WBPaper00050045
- bcat-1: WBPaper00006525; WBPaper00038444 | enriched, WBPaper00029359
- mup-4: WBPaper00004798
- cey-1: WBPaper00038444
- apy-1: WBPaper00029055; WBPaper00031456
- nid-1: WBPaper00056581 | enriched, WBPaper00024505 | partial, WBPaper00004414
- pkn-1: WBPaper00006525; WBPaper00038444 | enriched, WBPaper00029359
- ess-2: WBPaper00045690
- kpc-1: WBPaper00044031
- wwp-1: WBPaper00006525; WBPaper00026667
- F55H12.4: WBPaper00034649
- hst-3.1: WBPaper00041895 | enriched, WBPaper00024505
- mak-2: WBPaper00046636
- C29F7.3: WBPaper00035098
- let-805: WBPaper00003643; WBPaper00053697
- acbp-3: WBPaper00038378
- glit-1: WBPaper00053621 | enriched, WBPaper00029359
- myrf-1: WBPaper00006525; WBPaper00061377
- ife-2: WBPaper00029088; WBPaper00036364 | enriched, WBPaper00029359
- cwn-2: WBPaper00040343; WBPaper00054820
- nhr-7: WBPaper00041419 | enriched, WBPaper00046338
- cav-1: WBPaper00054796
- tba-1 (Tubulin alpha chain): WBPaper00050344
- nhr-57: WBPaper00003754; WBPaper00029055
- vha-5: WBPaper00004842
- idpp-15: WBPaper00002318
- nhr-206: WBPaper00029055; WBPaper00036257
- rad-8: WBPaper00040163
- oxy-5: WBPaper00037883
- gpa-1: uncertain, WBPaper00060815
- smoc-1: WBPaper00055882
- pinn-4: WBPaper00005281; WBPaper00038444
- ooc-5: WBPaper00044287
- dyn-1: WBPaper00006525; WBPaper00027659 | enriched, WBPaper00029359
- lrk-1: WBPaper00032949
- eya-1: partial, WBPaper00026796
- unc-59: WBPaper00058988
- M60.6: WBPaper00027104
- mnr-1: partial, WBPaper00044291
- sup-12 (RRM domain-containing protein): WBPaper00006525; WBPaper00024604 | enriched, WBPaper00029359
- mfap-1: WBPaper00041328
- nhr-98: WBPaper00027104
- daf-9: WBPaper00032266
- nhr-64: WBPaper00006412
- oig-2: WBPaper00027076; WBPaper00038444
- glo-4: WBPaper00030940
- let-526: WBPaper00040473
- rpn-6.1: WBPaper00041480
- phg-1: WBPaper00005230
- htrl-1: WBPaper00062670 | enriched, WBPaper00024505
- cul-6: WBPaper00053300; WBPaper00059442
- cdr-4: WBPaper00031378 | enriched, WBPaper00024505
- gsr-1: WBPaper00006525; WBPaper00037973; WBPaper00042271; 1 more
- mir-71: WBPaper00032329; WBPaper00048645
- acs-2: WBPaper00025114
- F56D2.3: enriched, WBPaper00024505; WBPaper00050990
- lin-3: WBPaper00006370; WBPaper00038525; WBPaper00040630
- let-363: WBPaper00053813
- ins-18: WBPaper00004623
- vps-35: WBPaper00027192
- hsp-16.41: WBPaper00001340; WBPaper00001497
- rbm-26 (C3H1-type domain-containing protein;RRM domain-containing protein): WBPaper00006525; WBPaper00029055
- egl-27: WBPaper00041419; WBPaper00037946
- sir-2.1: WBPaper00026947
- dnj-27: WBPaper00006525; WBPaper00042360
- pqbp-1.1: WBPaper00006525; WBPaper00032449 | enriched, WBPaper00029359
- rpn-10: WBPaper00049177
- tph-1: WBPaper00005056
- unc-71: WBPaper00002626 | partial, WBPaper00002626
- ucp-4: WBPaper00025191
- hipr-1: WBPaper00005786
- manf-1: WBPaper00055101
- mthf-1 (putative methylenetetrahydrofolate reductase (NADPH)): WBPaper00006525; WBPaper00054627 | enriched, WBPaper00029359
- upp-1: WBPaper00035098
- set-2: WBPaper00005020; WBPaper00060014
- kat-1 (Acetyl-CoA acetyltransferase homolog, mitochondrial): WBPaper00003657; WBPaper00027085 | uncertain, WBPaper00003657
- nhr-62: WBPaper00029055; WBPaper00044037
- amph-1: WBPaper00035466
- rfp-1: WBPaper00006398
- hum-7: WBPaper00055566
- let-767: WBPaper00031657
- F58E6.11: WBPaper00039866
- arf-1: WBPaper00006525; WBPaper00030963 | enriched, WBPaper00029359
- lron-11: WBPaper00040470
- apl-1: partial, WBPaper00031506
- eps-8: partial, WBPaper00024614
- ell-1: WBPaper00040146
- plr-1: partial, WBPaper00046126
- lat-2: WBPaper00035406
- pha-1: WBPaper00002047
- asd-1: WBPaper00006525; WBPaper00031074
- rib-1: WBPaper00050624
- magu-4: WBPaper00002318
- twk-22 (Potassium channel domain-containing protein): WBPaper00004644
- rsf-1: WBPaper00041898
- F44A2.5 (MIF4G domain-containing protein): WBPaper00005281 | enriched, WBPaper00024505
- snf-5: uncertain, WBPaper00042235
- ddl-1: WBPaper00040689
- him-4: partial, WBPaper00061299
- pink-1 (Serine/threonine-protein kinase pink-1, mitochondrial): WBPaper00032949
- goa-1: partial, WBPaper00002142
- daf-4: WBPaper00002915; WBPaper00004282; WBPaper00059222
- srh-62: uncertain, WBPaper00053510
- tsp-12: WBPaper00050625
- pign-1: WBPaper00050531
- swsn-9: WBPaper00046494
- peb-1: WBPaper00004526; WBPaper00041419; WBPaper00005056; 2 more | enriched, WBPaper00024505
- mlc-1: WBPaper00003259
- eat-4: WBPaper00003349
- fat-5: WBPaper00027749 | enriched, WBPaper00024505
- egg-6: WBPaper00040470
- hsp-16.20: WBPaper00005740
- vps-53: WBPaper00038455; WBPaper00049619
- gst-14: WBPaper00049019
- dlat-1: WBPaper00006525; WBPaper00038374 | enriched, WBPaper00029359
- lam-3 (Laminin subunit alpha lam-3): WBPaper00006014 | enriched, WBPaper00024505
- abce-1: WBPaper00006525; WBPaper00024370
- lev-11: WBPaper00004944 | enriched, WBPaper00029359

Identifier: WBbt:0003681
Parent terms: is a organ; part of digestive tract; part of alimentary system
Child terms with annotated genes: pharyngeal nervous system (4513); pharyngeal cell (6721); pharyngeal segment (5893); pharyngeal lumen (3)
